GO term: regulation of actin cytoskeleton organization
Species: Rattus norvegicus
Database: Gene Ontology annotations
Description: Any process that modulates the frequency, rate or extent of the formation, arrangement of constituent parts, or disassembly of cytoskeletal structures comprising actin filaments and their associated proteins.
Identifier: GO:0032956
Synonyms: regulation of actin cytoskeleton organisation
Parent terms: is a regulation of actin filament-based process; is a regulation of cytoskeleton organization
Regulates: regulates actin cytoskeleton organization
Child terms with annotated genes: regulation of actin filament length (154); regulation of myosin II filament organization (2); regulation of actin cytoskeleton organization by cell-cell adhesion (1); regulation of actomyosin structure organization (115); regulation of actin filament organization (267)
Aspect: biological process
Evidence codes: IBA biological aspect of ancestor; IDA direct assay; IEA electronic annotation; IMP mutant phenotype; ISO sequence orthology; ISS sequence or structural similarity

Genes annotated directly (22):
- Pak1 (p21 (RAC1) activated kinase 1): involved in, IMP PMID:18347024; IBA
- Rock2 (Rho-associated coiled-coil containing protein kinase 2): involved in, IEA; IBA
- Efna5 (ephrin A5): involved in, ISS; IBA; ISO
- Rapgef3 (Rap guanine nucleotide exchange factor 3): involved in, IMP PMID:18323524; ISS; ISO
- Pak3 (p21 (RAC1) activated kinase 3): involved in, IMP PMID:23818969; IBA
- Rock1 (Rho-associated coiled-coil containing protein kinase 1): involved in, ISS; IBA; ISO
- Crk (CRK proto-oncogene, adaptor protein): acts upstream of or within, ISO | involved in, ISS; IEA; ISO
- Arhgap35 (Rho GTPase activating protein 35): involved in, ISS; IEA; ISO
- Abl1 (ABL proto-oncogene 1, non-receptor tyrosine kinase): acts upstream of or within, ISO | involved in, IEA; ISO
- Pam (peptidylglycine alpha-amidating monooxygenase): involved in, IMP PMID:11251076
- Il1a (interleukin 1 alpha): involved in, IDA PMID:18057314
- Arhgef19 (Rho guanine nucleotide exchange factor 19): acts upstream of or within, ISO | involved in, IBA
- Arpc2 (actin related protein 2/3 complex, subunit 2): involved in, IMP PMID:20739464
- Fzd10 (frizzled class receptor 10): acts upstream of, ISO
- Arhgef15 (Rho guanine nucleotide exchange factor 15): involved in, IBA; IEA; ISO
- Stau2 (staufen double-stranded RNA binding protein 2): involved in, IMP PMID:16418534
- Bst2 (bone marrow stromal cell antigen 2): involved in, IMP PMID:19273615
- Fam107a (family with sequence similarity 107, member A): involved in, ISS; IBA; ISO
- Baiap2 (BAR/IMD domain containing adaptor protein 2): involved in, IEA; ISS; ISO
- Ilk (integrin-linked kinase): involved in, IMP PMID:17234816
- Actr3 (actin related protein 3): involved in, IMP PMID:20739464
- Taok1 (TAO kinase 1): involved in, IMP PMID:18216281

Genes annotated directly: involved in, ISO (25):
Bcas3 Capn10 Ccdc88a Cdc42 Cdk5r1 Clasp2 Daam2 Dapk3 Dixdc1 Esam F11r Hras Iqgap1 Iqgap2 Lrp1 Mtor Nedd9 Odam Pdgfrb Prkcd Prkce Smim22 Taok2 Tgfb2 Twf2

Genes annotated directly: acts upstream of or within, ISO (8):
Tgfb1, Vangl2, Celsr1, Cd2ap, Grhl3, Myo1f, Coro2b, Ccl27

Genes annotated directly: involved in, ISS; ISO (12):
- Baiap2l1 (BAR/IMD domain containing adaptor protein 2 like 1)
- Cdk10 (cyclin-dependent kinase 10)
- Csf1r (colony stimulating factor 1 receptor)
- Epha3 (Eph receptor A3)
- Fscn1 (fascin actin-bundling protein 1)
- Gpm6b (glycoprotein m6b)
- Hck (HCK proto-oncogene, Src family tyrosine kinase)
- Hrg (histidine-rich glycoprotein)
- Hrgl1 (histidine-rich glycoprotein like 1)
- Ptk2b (protein tyrosine kinase 2 beta)
- Slc4a2 (solute carrier family 4 member 2)
- Trpm2 (transient receptor potential cation channel, subfamily M, member 2)

Genes annotated directly: involved in, IEA; ISO (9):
Arhgap18, Bst1, Coro1a, Dmtn, Hip1r, Itgb3, Rala, Rictor, Tesk1

Genes annotated directly: involved in, IBA (16):
- Arap1 (ArfGAP with RhoGAP domain, ankyrin repeat and PH domain 1)
- Arhgap17 (Rho GTPase activating protein 17)
- Arhgap44 (Rho GTPase activating protein 44)
- Arhgef26 (Rho guanine nucleotide exchange factor 26)
- Cit (citron rho-interacting serine/threonine kinase)
- Fnbp1 (formin binding protein 1)
- Fnbp1l (formin binding protein 1-like)
- Ngef (neuronal guanine nucleotide exchange factor)
- Rac1 (Rac family small GTPase 1)
- Rac3 (Rac family small GTPase 3)
- Rhobtb1 (Rho-related BTB domain containing 1)
- Rhof (ras homolog family member F, filopodia associated)
- Rhog (ras homolog family member G)
- Rnd3 (Rho family GTPase 3)
- Siglec15 (sialic acid binding Ig-like lectin 15)
- Trip10 (thyroid hormone receptor interactor 10)

Genes annotated directly: involved in, IBA; ISO (5):
Sh3bp1, Arhgef5, Rhod, Mlst8, Rhoa

Shown not to apply (1):
- Ezr (ezrin): involved in, ISO

Further genes annotated to more specific terms (251):
Arhgef10, Alox15, Plek, Pfn3, Eln, Myoc, Shank3, Tmod1, Flii, Fchsd1, Prkd1, Vasp, Sh3pxd2b, Sema5a, Cgnl1, Prkcq, Mef2c, Pick1, Pecam1, Lpar1, Grb2, Carmil1, Myo3a, Limch1, Gsn,
Cd47, Kank3, Add2, Coro1b, Add1, Tacstd2, Ppm1f, Washc2c, Prex1, Lmod3, Gja1, Ep300, Arhgef18, Ccn2, Actg1, Ccl21, Mir21, Pik3r2, Apoa1, Cfl2, Myo3b, Pdlim4, Lima1, Slit2, Alms1,
Wnt4, Mtpn, Capg, Lats1, Arhgef10l, Fer, Wdr1, Lmod2, Phldb2, Capza2, Map3k1, Rgs4, Arpc5, Mylk3, Ppp1r9a, Sdc4, Dbnl, Mir138-1, Rab40b, Tmod2, Csf3, Edn1, Tlr2, Myo1c, Mir138-2,
Inpp5k, Naa80, Tsc1, Hdac2, Fhod1, Tgfbr1, Cdc42ep4, Gmfb, Ssh3, Limk1, Braf, Dbn1, Ctnna2, Dlc1, Bin1, Smad3, Arhgap6, Lmod1, Cx3cl1, Mtss1, C9orf72, Synpo2, Abitram, Fermt2, Arhgap40,
Specc1l, Ankrd23, Nox4, Myh9, Swap70, Kirrel1, Prkn, Rhpn2, Cyfip2, Pik3ca, Ssh2, Avil, Prox1, Rhpn1, Tmod3, Dstn, Epha1, Tpm1, Arf1, Arpin, Ccl24, Gmfg, Arpc5l, Capza3, Cyria,
Nrp1, Nck1, Nphs1, Rgcc, Synpo2l, Ccl11, Serpinf2, Pfn1, Tjp1, Washc1, Fmn1, Jam3, Nck2, Vill, Mrtfa, Shroom2, Cfl1, Eps8, Snx9, Mfn2, Rnh1, Asap3, Rdx, F2rl1, Tgfb3,
Cracd, Dnai3, S1pr1, Arfgef1, Icam1, Plekhh2, Fhod3, Capn1, Rhoc, Fchsd2, Whamm, Bag4, Kank4, Evl, Nckap1l, Cav3, Wasf2, Ptger4, Cyrib, Bbs4, Inppl1, Bmp10, Kank2, Cttn, Cdc42ep2,
Wasf3, C3h15orf62, Flna, Xirp2, Dlg1, Carmil3, Pik3r1, Plekhg2, Synpo, Tmsb15b2, Vil1, Nf2, Pdxp, Ttc8, Tmeff2, Actg1l1, Trim27, Mkks, Cyfip1, Mir20a, Ssh1, Akap13, Capzb, Pxn, Frmd7,
Tmod4, Ppfia1, Kiss1r, Tmsb4x, Actn2, Carmil2, Arfip2, Tac1, Myadm, Rasa1, LOC102551431, Ect2, Mk1, Sorbs3, Cotl1, Gpr65, Oaz3, Abi2, Itgb1bp1, Arf6, Pak2, Cdc42ep1, Gba2, Kank1, Washc5,
Ppm1e, Nckap1, Arfip1, Capza1, Arhgap28, Add3, Clasp1, Was, Svil, Ap1ar, Id1, Tacr1, Twf1, Smad4, Pfn2, Hax1, Scin, Hcls1, 4933400A11Rik, Wasf1, Pycard, S100a10, ENSRNOG00000068258, Magel2, Shank1,
Brk1
